Gene set: fatty
Species: Homo sapiens
Database: Harmonizome dataset Phosphosite Textmining Biological Term Annotations
Set type: biological term
Association: protein-biological term associations by occurrence of biological term in abstracts of publications describing phosphosite on protein
Measurement: association by text-mining

Genes (85):
ACACA, ACACB, ACADVL, AKT1, AKT2, ALOX5, ATM, BCL2L1, CDX2, CEACAM1, CEBPB, CPT1A, CREB1, DBI, EIF2S1, EIF4EBP1, EP300, FABP3, FABP4, FASN, FOXA2, FOXO1, FOXO3, GHRL, GSK3A,
GSK3B, H2AX, HSPB6, INSR, IRS1, IRS2, LIPE, LPIN1, MAFA, MAP3K11, MAPK1, MAPK14, MAPK3, MAPK8, MAPK9, MED1, MLXIPL, MTOR, MYC, NOS1, NOS3, NR1H3, NR5A2, PDHA1, PDPK1,
PKN1, PLA2G4A, PLA2G6, PLCG1, PLIN1, PNPLA2, PPARA, PPARG, PPARGC1A, PPP1R14A, PRKAA1, PRKAA2, PRKAB1, PRKAR2A, PRKAR2B, PRKCD, PRL, PTPN1, RAG1, RB1, RELA, RPS6KB1, SIRT1, SMARCD3, SRC,
SREBF1, SRR, STK11, TBC1D4, TP53, TRPV1, ULK1, USF1, VASP, ZAP70
